Organism: Homo sapiens
Source: miEAA, NPInter mature

microRNAs (8):
hsa-miR-1229-3p, hsa-miR-1264, hsa-miR-140-3p, hsa-miR-197-3p, hsa-miR-212-3p, hsa-miR-412-3p, hsa-miR-509-3-5p, hsa-miR-509-3p

microRNA set: CD53
